Organism: Homo sapiens
Source: Harmonizome dataset HMDB Metabolites of Enzymes
Set type: metabolite
Association: protein-metabolite associations by manual literature curation
Measurement: association by literature curation

Genes (34):
APOA1, APOA4, APOA5, APOB, APOC3, APOE, CD36, CEL, CES1, CETP, CPT1A, CPT1B, CPT2, DGAT1, DGAT2, LIPA, LIPC, LIPE, LIPF, LIPG, LPL, MGLL, MOGAT1, MOGAT2, MOGAT3,
MTTP, P4HB, PLB1, PNLIP, PNLIPRP1, PNLIPRP2, PNPLA3, PNPLA4, SLC27A1

Gene list: TG(20:0/18:0/24:1(15Z))
Link: http://www.hmdb.ca/metabolites/HMDB45565
